telomere maintenance via telomerase (GO:0007004)
Saccharomyces cerevisiae, YeastEnrichr library GO Biological Process 2018

Set type: genes annotated to a Gene Ontology biological process

Genes (16):
- CDC13 (telomere-binding protein CDC13)
- EBS1 (Ebs1p)
- EST1 (Est1p)
- EST2 (telomerase reverse transcriptase)
- EST3 (telomerase subunit EST3)
- HEK2 (Hek2p)
- LCD1 (Lcd1p)
- OGG1 (8-oxoguanine glycosylase OGG1)
- RAD50 (MRX complex DNA-binding subunit)
- RFA1 (replication factor A subunit protein RFA1)
- RFA2 (Rfa2p)
- RFA3 (Rfa3p)
- RIF2 (Rif2p)
- TEL2 (Tel2p)
- TEN1 (Ten1p)
- TOP3 (DNA topoisomerase 3)
